# valethamate

Organism: Homo sapiens
Source: DrugCentral

Targets (7):
- SIGMAR1 (sigma receptor chaperone 1): pKi 6.7; membrane receptor
- CHRM5 (cholinergic receptor muscarinic 5): pKi 7.62; gpcr
- CHRM3 (cholinergic receptor muscarinic 3): pKi 8.25; gpcr
- CHRM4 (cholinergic receptor muscarinic 4): pKi 8.44; gpcr
- CHRM2 (cholinergic receptor muscarinic 2): pKi 7.72; gpcr
- CYP2D6 (cytochrome P450 family 2 subfamily D member 6 (gene/pseudogene)): pIC50 6.6; enzyme
- CHRM1 (cholinergic receptor muscarinic 1): pKi 8.56; gpcr
